Phenotype: chemical compound accumulation: increased (phosphatidylethanolamine)
Species: Saccharomyces cerevisiae S288C
Database: Saccharomyces Genome Database phenotype annotations
Parent terms: is a chemical compound accumulation: increased

Genes whose perturbation gives this phenotype (18):
- ATG15 (triglyceride lipase ATG15): null, classical genetics PMID:27543826
- CRD1 (cardiolipin synthase): null, classical genetics, increased in mitochondria PMID:19221197
- GEP4 (phosphatidylglycerophosphatase): null, classical genetics, increased in mitochondria PMID:19221197
- MDM32 (Mdm32p): null, classical genetics, increased in mitochondria PMID:19221197
- MDM34 (ERMES complex subunit MDM34): null, classical genetics, increased in mitochondria PMID:19221197
- MET31 (Met31p): null, classical genetics, low methionine (0.13mM) PMID:32648914
- MET4 (Met4p): null, classical genetics, low methionine (0.13mM) PMID:32648914
- MGL2 (putative carboxylic ester hydrolase): overexpression, classical genetics PMID:26991558
- NEM1 (Nem1-Spo7 phosphatase catalytic subunit NEM1): null, classical genetics PMID:34617598
- OLE1 (stearoyl-CoA 9-desaturase): conditional, classical genetics, slight increase in the level of PE, accompanied by a shift toward saturated species and a loss of di PMID:41060802
- OPI3 (bifunctional phosphatidyl-N-methylethanolamine N-methyltransferase/phosphatidyl-N-dimethylethanolamine N-methyltransferase): null, classical genetics, both cellular and mitochondrial levels increased PMID:27226479
- PHO84 (phosphate transporter PHO84): null, classical genetics, level of phosphatidylethanolamine increased relative to wt cells PMID:32462239
- PHO86 (Pho86p): null, classical genetics, level of phosphatidylethanolamine increased relative to wt cells PMID:32462239
- PHO87 (SPX domain-containing inorganic phosphate transporter): null, classical genetics, level of phosphatidylethanolamine increased relative to wt cells PMID:32462239
- SAH1 (adenosylhomocysteinase): null, classical genetics, significantly increased levels of PE in the null mutant PMID:42220211
- SND3 (Snd3p): null, classical genetics, level of phosphatidylethanolamine increased relative to wt cells PMID:32462239
- SPO7 (Nem1-Spo7 phosphatase regulatory subunit SPO7): null, classical genetics PMID:34617598
- UPS1 (Ups1p): null, classical genetics PMID:19506038; null, classical genetics PMID:22403410
